Monocyte, Bone marrow
Mus musculus, CellMarker 2.0

Cell Ontology: CL:0000576
Papers: Growth factor independence 1 (Gfi1) regulates cell-fate decision of a bipotential granulocytic-monocytic precursor defined by expression of Gfi1 and CD48. American journal of blood research 2012 (PMID 23226623) | Clinical significance of monocyte heterogeneity. Clinical and translational medicine 2015 (PMID 25852821) | Transcriptional Heterogeneity and Lineage Commitment in Myeloid Progenitors. Cell 2015 (PMID 26627738) | Dissecting Immune Circuits by Linking CRISPR-Pooled Screens with Single-Cell RNA-Seq. Cell 2016 (PMID 27984734) | Population snapshots predict early haematopoietic and erythroid hierarchies. Nature 2018 (PMID 29466336) | Single-cell characterization of haematopoietic progenitors and their trajectories in homeostasis and perturbed haematopoiesis. Nature cell biology 2018 (PMID 29915358) | Comprehensive gene expression meta-analysis identifies signature genes that distinguish microglia from peripheral monocytes/macrophages in health and glioma. Acta neuropathologica communications 2019 (PMID 30764877) | m 6 A RNA Methylation Maintains Hematopoietic Stem Cell Identity and Symmetric Commitment. Cell reports 2019 (PMID 31412241)
Tissue: Bone marrow
Condition: normal

Marker genes (84):
- AK153212: single-cell sequencing (PMID 29915358)
- Ass1 (argininosuccinate synthetase 1): single-cell sequencing (PMID 29915358)
- C1galt1c1 (C1GALT1-specific chaperone 1): single-cell sequencing (PMID 29915358)
- C3 (complement component 3): experiment (PMID 30764877)
- Ca2 (carbonic anhydrase 2): single-cell sequencing (PMID 26627738)
- Ccl22 (C-C motif chemokine ligand 22): experiment (PMID 33637528)
- Ccl6 (C-C motif chemokine ligand 6): single-cell sequencing (PMID 27984734)
- Ccr1 (C-C motif chemokine receptor 1): experiment (PMID 33637528)
- Ccr2 (C-C motif chemokine receptor 2): experiment (PMID 35243819)
- Cd48 (CD48 antigen): experiment (PMID 23226623)
- Cd74 (CD74 antigen (invariant polypeptide of major histocompatibility complex, class II antigen-associated)): experiment (PMID 33264626)
- Cebpb (CCAAT/enhancer binding protein beta): single-cell sequencing (PMID 27984734)
- Cited4 (Cbp/p300-interacting transactivator, with Glu/Asp-rich carboxy-terminal domain, 4): single-cell sequencing (PMID 26627738)
- Clec7a (C-type lectin domain family 7, member a): single-cell sequencing (PMID 29915358)
- Cmpk2 (cytidine/uridine monophosphate kinase 2): single-cell sequencing (PMID 27984734)
- Csf1r (colony stimulating factor 1 receptor): experiment (PMID 35373291)
- Ctsc (cathepsin C): single-cell sequencing (PMID 29915358)
- Ctsd (cathepsin D): single-cell sequencing (PMID 27984734)
- Ctss (cathepsin S): single-cell sequencing (PMID 29915358)
- Cxcl1 (C-X-C motif chemokine ligand 1): single-cell sequencing (PMID 27984734)
- Cxcl2 (C-X-C motif chemokine ligand 2): experiment (PMID 33264626, 33637528); single-cell sequencing (PMID 27984734)
- Cxcl3 (C-X-C motif chemokine ligand 3): single-cell sequencing (PMID 27984734)
- Cxcr2 (C-X-C motif chemokine receptor 2): experiment (PMID 35243819)
- Cxcr4 (C-X-C motif chemokine receptor 4): single-cell sequencing (PMID 29915358)
- E2f4 (E2F transcription factor 4): single-cell sequencing (PMID 26627738)
- Emb (embigin): single-cell sequencing (PMID 29915358)
- Emilin2 (elastin microfibril interfacer 2): experiment (PMID 30764877)
- F10 (coagulation factor X): experiment (PMID 30764877)
- F13a1 (coagulation factor XIII, A1 subunit): single-cell sequencing (PMID 29466336, 29915358)
- F5 (coagulation factor V): experiment (PMID 30764877)
- Gata1 (GATA binding protein 1): single-cell sequencing (PMID 26627738)
- Gata2 (GATA binding protein 2): single-cell sequencing (PMID 26627738)
- Gda (guanine deaminase): experiment (PMID 30764877)
- Gfi1b (growth factor independent 1B): single-cell sequencing (PMID 26627738)
- Glipr1 (GLI pathogenesis related 1): single-cell sequencing (PMID 29915358)
- Gria3 (glutamate receptor, ionotropic, AMPA3 (alpha 3)): single-cell sequencing (PMID 29915358)
- Gsr (glutathione reductase): reported as Gr-1; experiment (PMID 23226623)
- H2-Aa (histocompatibility 2, class II antigen A, alpha): experiment (PMID 33264626)
- H2-Ab1 (histocompatibility 2, class II antigen A, beta 1): experiment (PMID 33264626)
- Hba-a2 (hemoglobin alpha, adult chain 2): single-cell sequencing (PMID 26627738)
- Hbb-bs (hemoglobin, beta adult s chain): reported as Beta-s; single-cell sequencing (PMID 26627738)
- Hmgb3 (high mobility group box 3): single-cell sequencing (PMID 26627738)
- Hp (haptoglobin): experiment (PMID 30764877)
- Hpse (heparanase): single-cell sequencing (PMID 29915358)
- Ifit1 (interferon-induced protein with tetratricopeptide repeats 1): single-cell sequencing (PMID 27984734)
- Il1b (interleukin 1 beta): single-cell sequencing (PMID 27984734)
- Il6 (interleukin 6): single-cell sequencing (PMID 27984734)
- Irf8 (interferon regulatory factor 8): experiment (PMID 34795279)
- Itgam (integrin alpha M): reported as MAC1; experiment (PMID 31412241)
- Klf1 (Kruppel-like transcription factor 1 (erythroid)): single-cell sequencing (PMID 26627738)
- Klf4 (Kruppel-like transcription factor 4 (gut)): single-cell sequencing (PMID 29915358)
- Lgals1 (lectin, galactose binding, soluble 1): single-cell sequencing (PMID 29915358)
- Ly6c1 (lymphocyte antigen 6 family member C1): experiment (PMID 33637528); single-cell sequencing (PMID 29915358)
- Ly6c2 (lymphocyte antigen 6 family memberC2): single-cell sequencing (PMID 29466336, 29915358)
- Ly6e (lymphocyte antigen 6 family member E): single-cell sequencing (PMID 27984734)
- Ly86 (lymphocyte antigen 86): single-cell sequencing (PMID 29915358)
- Lyz1 (lysozyme 1): experiment (PMID 35373291)
- Lyz2 (lysozyme 2): experiment (PMID 32859930, 33264626); single-cell sequencing (PMID 27984734)
- Mbd2 (methyl-CpG binding domain protein 2): single-cell sequencing (PMID 26627738)
- Mefv (Mediterranean fever): single-cell sequencing (PMID 29915358)
- Mfsd1 (major facilitator superfamily domain containing 1): single-cell sequencing (PMID 29915358)
- Mki67 (antigen identified by monoclonal antibody Ki 67): experiment (PMID 30764877)
- Ms4a6c (membrane-spanning 4-domains, subfamily A, member 6C): single-cell sequencing (PMID 29915358)
- Papss2 (3'-phosphoadenosine 5'-phosphosulfate synthase 2): single-cell sequencing (PMID 29915358)
- Phb2 (prohibitin 2): single-cell sequencing (PMID 26627738)
- Phf10 (PHD finger protein 10): single-cell sequencing (PMID 26627738)
- Plcb1 (phospholipase C, beta 1): experiment (PMID 33637528)
- Prdx4 (peroxiredoxin 4): single-cell sequencing (PMID 29915358)
- Psma2 (proteasome subunit alpha 2): single-cell sequencing (PMID 29915358)
- Ptgs2 (prostaglandin-endoperoxide synthase 2): single-cell sequencing (PMID 27984734)
- Rassf4 (Ras association (RalGDS/AF-6) domain family member 4): single-cell sequencing (PMID 29915358)
- Rgs10 (regulator of G-protein signalling 10): single-cell sequencing (PMID 29915358)
- S100a10 (S100 calcium binding protein A10 (calpactin)): single-cell sequencing (PMID 29915358)
- S100a4 (S100 calcium binding protein A4): single-cell sequencing (PMID 29915358)
- Sell (selectin, lymphocyte): experiment (PMID 30764877)
- Slpi (secretory leukocyte peptidase inhibitor): single-cell sequencing (PMID 29466336, 29915358)
- Tcf3 (transcription factor 3): single-cell sequencing (PMID 26627738)
- Tfec (transcription factor EC): single-cell sequencing (PMID 29915358)
- Tgfbi (transforming growth factor, beta induced): single-cell sequencing (PMID 29915358)
- Tifab (TRAF-interacting protein with forkhead-associated domain, family member B): single-cell sequencing (PMID 29915358)
- Tmem258 (transmembrane protein 258): reported as 1810006K21Rik; single-cell sequencing (PMID 29915358)
- Tnf (tumor necrosis factor): single-cell sequencing (PMID 27984734)
- Trem2 (triggering receptor expressed on myeloid cells 2): single-cell sequencing (PMID 29915358)
- Zfpm1 (zinc finger protein, multitype 1): single-cell sequencing (PMID 26627738)
